Gene set: Oleic acid
Species: Homo sapiens
Database: Harmonizome dataset HMDB Metabolites of Enzymes
Description: An octadec-9-enoic acid in which the double bond at C-9 has Z (cis) stereochemistry. (Chemical Entities of Biological Interest Ontology, CHEBI_16196)
Link: http://www.hmdb.ca/metabolites/HMDB00207
Set type: metabolite
Association: protein-metabolite associations by manual literature curation
Measurement: association by literature curation

Genes (11):
ACOT1, ACOT2, ACOT4, ACOT7, ACOT8, BAAT, FAAH, FAAH2, FASN, MOGAT2, OLAH
